abnormal circadian behavior
Drosophila melanogaster, FlyBase phenotype annotations (phenotypic class, or the anatomical structure affected)

Phenotype that is any abnormality in circadian behavior (GO:0048512). 'circadian behavior' is defined as: 'The specific behavior of an organism that recurs with a regularity of approximately 24 hours.'

Identifier: FBcv:0000679
Synonyms: circadian behavior defective
Parent terms: is a abnormal behavior; is a abnormal circadian rhythm
Child terms with annotated genes: abnormal locomotor rhythm (85); abnormal eclosion rhythm (19); abnormal mating rhythm (6)
Aspect: phenotypic class

Genes whose perturbation gives this phenotype (22):
- Acer (Angiotensin-converting enzyme-related): Acer<Δ168> PMID:21270318; Acer<Δ164> PMID:21270318
- Bx (Beadex): Bx<hdpR26> (adult stage) PMID:31426557; Bx<mut2-miR-263b> (adult stage) PMID:31426557; Bx<mut1-miR-263b> (adult stage) PMID:31426557
- CRMP (Collapsin Response Mediator Protein): Crmp<EP3238> PMID:22649077; Crmp<supK1> (recessive) PMID:22649077
- cry (cryptochrome): cry<b> PMID:18184036; cry<01> (adult stage) PMID:39268728; cry<OUT> PMID:21135155
- Dh44-R1 (Diuretic hormone 44 receptor 1): Dh44-R1<DsRed> (adult stage) PMID:28669757; Dh44-R1<DsRed> (adult stage, recessive) PMID:39066485
- Dh44-R2 (Diuretic hormone 44 receptor 2): Dh44-R2<174> (adult stage) PMID:28669757
- Gart (GART trifunctional enzyme): Gart<2A-GAL4> (adult stage) PMID:37531254
- mir-263b (mir-263b stem loop): mir-263b<Δ> (adult stage) PMID:31426557; mir-263b<Δ-G4> (adult stage, dominant) PMID:31426557
- mir-276b (mir-276b stem loop): mir-276b<KO> (adult stage) PMID:33131172
- na (narrow abdomen): na<har> PMID:20362452
- Nipped-B (Nipped-B): Nipped-B<292.1> (female) PMID:26544867; Nipped-B<407> PMID:26544867
- Pdf (Pigment-dispersing factor): Pdf<01> (adult stage) PMID:28669757; Pdf<01> (adult stage) PMID:20661292; Pdf<01> (adult stage) PMID:19038223; 3 more
- Pdfr (Pigment-dispersing factor receptor): Pdfr<5304> PMID:20362452; Pdfr<5304> (adult stage) PMID:28669757; Pdfr<5304> (recessive) PMID:19621061
- Pdp1 (PAR-domain protein 1): Pdp1<d11071> (recessive) PMID:19726650; Pdp1<3135> (recessive) PMID:19726650
- per (period): per<01> PMID:22981774; per<01> (adult stage) PMID:30703153; per<01> (adult stage) PMID:28669757
- pn (prune): pn<1> (adult stage) PMID:30881291; pn<Δ> (adult stage) PMID:30881291; pn<2> (adult stage) PMID:30881291
- Rh7 (Rhodopsin 7): Rh7<0> (adult stage) PMID:28840790
- slo (slowpoke): slo<4> (adult stage) PMID:25967280
- tim (timeless): tim<01> PMID:22981774
- unc79 (uncoordinated 79): unc79<f03453> PMID:24223770; unc79<x25> PMID:24223770
- unc80 (uncoordinated 80): unc80<x42> PMID:24223770; unc80<GS12792> PMID:24223770
- Vps35 (Vacuolar protein sorting 35): Vps35<1> (adult stage, dominant) PMID:28482024; Vps35<MH20> (adult stage, dominant) PMID:28482024

Further genes annotated to more specific terms (85):
Tbh, cyc, tyf, Hmgcr, Trissin, Hsp83, eys, eya, MAN1, tilB, TrpA1, Ptth, Alk, Tdc2, park, para, Pka-R2, rg, Lk, mir-279, brp, vri, Pka-C3, Adar, Pka-C1,
Ube3a, dlg1, gl, Mul1, Kdm5, Fmr1, jet, timeout, Pink1, qsm, norpA, Ir25a, aln, Orco, dysc, Rheb, path, Fas2, e, slow, Smn, Lkr, mir-210, cwo, psi3,
psi2, oc, qvr, Coq2, disco, Lsm12a, dco, CrebB, CkIIalpha, hid, dnc, nocte, Hand, mbm, CCAP, jeb, CCHa1, Ih, smid, Incenp, Clk, CkIIbeta, smet, hop, TrissinR,
gwl, Atpalpha, S6kII, Fer2, Nf1, Hr51, spz, Irk1, mir-276a, mt:ATPase6
